regulation of dopamine metabolic process (GO:0042053)
Drosophila melanogaster, FlyEnrichr library GO Biological Process GeneRIF Predicted zscore

Set type: genes predicted for the term from their co-expression with genes already linked to it

Genes (98):
AMPKalpha, AP-2alpha, Asx, Atx2, Axn, bab2, boss, bs, Ca-alpha1D, cac, Cadps, Calx, CanA1, csw, ct, Dab, DCTN1-p150, Desi, didum, DMAP1, dnr1, Dscam2, EndoA, Fife, flfl,
Frq1, ftz-f1, Fur1, Gdap1, GEFmeso, Ggamma1, GluClalpha, Gr2a, Gr33a, hiw, HP1e, hppy, hth, Ilp1, Ir84a, Khc-73, lap, Letm1, LIMK1, Mhcl, Mmp2, Mob2, mon2, na, NaCP60E,
Nmdar1, nompC, oc, okr, Or49a, Or65a, Or83c, oxt, pan, pasha, Pi4KIIIalpha, Piezo, ps, pyd, qvr, Rab1, ras, Rbp, rg, RhoGAP100F, rtp, RyR, sca, Scr, sdt,
sgg, Sh, shakB, Sin3A, siz, sky, sli, slo, Sp1, spir, Spt5, Srrm1, ssx, su(Hw), syd, Syn, Syx1A, tim, trio, tutl, unc79, unc80, Vav
